hard palate morphogenesis
Danio rerio, Gene Ontology annotations

The developmental process by which a hard palate is generated and organized.

Identifier: GO:1905748
Synonyms: palatum durum morphogenesis
Parent terms: is a anatomical structure morphogenesis
Aspect: biological process
Evidence codes: IGI genetic interaction; IMP mutant phenotype

Genes annotated directly (3):
- esrp1 (epithelial splicing regulatory protein 1): acts upstream of or within, IGI with ZFIN:ZDB-GENO-220301-3, ZFIN:ZDB-GENO-220301-4 PMID:33234718; IGI with ZFIN:ZDB-GENO-220301-4, ZFIN:ZDB-MRPHLNO-211103-1 PMID:33234718; IGI with ZFIN:ZDB-MRPHLNO-211103-1, ZFIN:ZDB-MRPHLNO-211103-2 PMID:33234718
- esrp2 (epithelial splicing regulatory protein 2): acts upstream of or within, IGI with ZFIN:ZDB-GENO-220301-3, ZFIN:ZDB-GENO-220301-4 PMID:33234718; IGI with ZFIN:ZDB-GENO-220301-4, ZFIN:ZDB-MRPHLNO-211103-1 PMID:33234718; IGI with ZFIN:ZDB-MRPHLNO-211103-1, ZFIN:ZDB-MRPHLNO-211103-2 PMID:33234718
- irf6 (interferon regulatory factor 6): acts upstream of or within, IMP PMID:33234718
